related
Homo sapiens, Harmonizome dataset GeneRIF Biological Term Annotations

Set type: biological term
Association: gene-biological term associations from literature-supported statements describing functions of genes
Measurement: association by literature curation

Genes (2368):
RBBP8, ALX4, BCHE, SFTPA1, SQSTM1, MGP, THBS2, PRL, C4B, LEPR, SLC19A3, HPSE, RGMA, GATA4, SMAD2, CTNNB1, UPF1, CCL11, RNF2, APOBEC3G, HCN4, HMGA2, IGFBP2, NOP58, CA9,
NES, TNFRSF1B, TXNRD1, MAP6D1, FLI1, SLCO2B1, AVP, RECK, MYOC, MIR205, DTNBP1, EBI3, SERPINA1, EWSR1, DEL15Q13.3, ESRRA, TNNI3, COL17A1, PALB2, AQP7, NFATC3, PLCE1, AXL, PMS1, SHH,
ITGB2, LNX1, STK25, CDH5, SELE, EIF4E, CCR1, EGLN1, SPG11, XRCC4, ABCA13, ALOX15, PRSS8, MMP27, LPL, GP1BA, MSH3, JAG1, RACK1, PEMT, COL10A1, RHAG, AHSG, SERPINA12, TSC1,
MEP1A, GJA1, MBL2, FKBP4, TIMP1, GSTA1, IL9, CRHR1, CD86, SULF1, FUS, HOXB5, MT-ND5, HOXA10, TGFB1, CCL17, ANK3, SLC16A4, ERBB2, DYSF, MGAT5, TIMP3, TREM1, APOB, MYO1C,
MDC1, NR2F2, BRD4, ADNP2, IGFBP7, MERTK, INPP5D, NOS1, CAPG, NR1H4, GCKR, TAP2, ABCC2, SSB, DAOA, XRCC1, BCL2L1, ABCC1, CAPN5, CDC6, MATN4, UROS, PLAU, KL, TAC1,
CD28, NPPB, S100A4, PRDX5, AIM2, XPC, FANCF, SLC22A1, SMPD2, GRID1, TIMP2, MTUS1, FGFR4, CKM, PDGFA, GSK3B, CD14, GCLC, NUP88, SH2B1, UGT2B15, TAP1, COL3A1, MIR489, MSH2,
FBLN5, GCG, CAPN10, HLA-DMA, GIP, IL32, SEC23B, NKX2-1, NEWENTRY, FGA, HAVCR2, IFNL1, ABCG8, TRIB1, PLA2G7, IFNB1, SRR, POMC, TIAM1, CYP3A5, DHCR7, TMEM67, MAL, FADD, ZRANB3,
IL24, STARD3, CSK, PROK2, CTSB, GAS6, LRP1, SYN3, TGM2, ING1, FECH, IL5, GABRA1, BLCAP, HFE, CFHR1, RAN, LAMB2, MAD2L1, MAD1L1, MTM1, S100A11, MIRLET7B, ADNP, FGFR3,
CASP8AP2, HGF, SLC8A1, CCL3, KPNB1, TLR3, CD82, CBX3, IGL, FSHB, RXRB, CD46, BAX, CRB3, TFAP2B, AQP3, JAK1, ADH1B, SYK, HTR3B, PTP4A3, CRP, OPA1, DRD3, NAA10,
GJB4, IL12B, CD9, NUCLEOLIN, CCNE2, MBD4, NOS2, NAMPT, NPM1, MSRA, STAT3, DNM2, PRNP, CBLB, NPPA, WHAMM, DEFA1, YWHAZ, CYP1A2, SERPINH1, CYP2E1, FZD6, GLO1, SSH2, MST1,
MYH7, SMPD1, MDM2, FCAR, EIF2B4, PHB2, SRY, PRKDC, MIR192, WNT5A, SFTPC, FGF23, CHRM2, PITRM1, ARFGEF2, PITX2, TAS2R31, HSP90B1, IL2RA, FOXC1, CFH, TERC, IFNA1, B9D1, UGT1A7,
ID1, NR4A1, EPHB6, CARD6, KCNN3, MTNR1B, PTCH1, TPH1, NR1H3, TERT, CLCA1, ASPM, H2AX, ADRB3, TWIST1, STEAP4, ITGA9, BGLAP, HSP90AA1, NTF3, SORBS2, KRT19, BID, MVP, PAX6,
TNFSF13, IGF2, GRN, NOS1AP, SLC6A14, PPP2R2D, ATG5, REN, KISS1R, MFSD2A, PMP22, MLH1, LRIG1, PARP1, ERLIN1, DPT, GLP1R, PAK1, BNIP3, ABCG5, MMP7, MIR325, CYP2C8, XDH, ESRRG,
IL17A, NFE2L1, LIPH, ZBED1, LGR5, HLA-DQB1, PRM1, TCL1A, UGT1A1, LMNA, TXN, CCL21, ELSPBP1, CXCR6, HSPG2, ESR2, GABRA4, TPO, TRIM5, CASP3, HTR1B, CALY, PDK4, SEMA6D, SLC19A1,
MIR30C1, IL12RB1, CD24, CDKN2A, TSLP, CTSD, POSTN, ALPP, KCNH2, PROM1, CCL2, PLIN1, CCL22, DDC, MEIS1, ANXA2, CALCR, PRRT2, TNNC1, BARD1, ALDH3B1, LIN28A, NFKBIB, ANGPTL6, ATP8B1,
MIR141, NPR3, TNFRSF11B, IGFBP1, IL1A, HSPD1, CSNK2A1, FMR1NB, COL4A5, TNF, FASLG, MIR7-1, CYP2B6, MADCAM1, FOXE3, FBXL2, FAM161A, GCH1, CRISP2, TMED10, FASN, MIR29B1, HTRA2, KLF4, BMPR2,
SHBG, HK2, KCNQ1, HMOX1, GART, RELA, EEF1E1, MT2A, PKM, WNK1, ROCK1, MCAM, MIR146A, S100A6, NTS, IFNLR1, PZP, ST3GAL1, HBB, WIF1, PDCD10, PDCD1, MLN, ETS1, HSPA8,
ATMIN, CGAS, STK11, ADARB2, BCL11A, PLXNA1, CYBB, MISO1, AHI1, FGFR2, RNASE3, PERP, CAPN3, TPM3, PPM1D, CXCR1, RAB10, IL2RB, CRYAA, DBN1, CEBPD, SPINT2, LRPPRC, HNF1A, AFP,
ZNF804A, SELP, SLC14A2, VLDLR, NR1I2, PDXP, IDE, COPS5, ATPSCKMT, CAT, FABP3, F13A1, CRB2, SRSF2, MS4A2, TUSC1, ANGPT1, FGFBP1, PINK1, MIR2861, CDC42EP2, HIF1A, CFL1, FADS1, ALDH1A1,
HSPA5, AURKA, CYP7B1, ABCA5, IFNG, NCR1, HAMP, VAV3, AICDA, ITIH3, IL22, CSE1L, FCER2, VCP, SLC22A3, TFF1, STUB1, PIM3, HOTAIR, MAPK1, HLA-E, KCNE3, PNPLA3, MICA, BCL2,
HMGA1, DNMT1, NFIB, MAFB, NRG2, SPIN2A, BECN1, CD38, SREBF1, DGKZ, NEU4, CRYGD, HLA-F, REG4, CYP17A1, PRKCA, FGFR1, MAVS, IL21, MYO5C, RANBP1, PRDX2, INSL3, SORD, PSMD4,
NLRP7, FOXO3, STX1A, TGFBR2, LUM, OCA2, EDN1, CEBPE, STMN1, MIR183, CFD, FGF2, MPL, PDGFB, COL4A1, B9D2, TYR, CYBA, SLC5A1, DDX3X, SFPQ, GSTT2, HHEX, DDT, IBSP,
ERN1, IL12A, CLEC4M, AVPR2, HNRNPA2B1, SEMA3G, WASF1, CALR, CDC42, POU2F3, KCNJ2, NELFA, CD58, DPYSL2, CCT3, UBB, TP53, GPX1, IRAK1, GSTP1, MAPT, PKIB, RPS3, RARB, SLC22A8,
SLC12A2, RAD21, MCM7, CD72, LILRB1, HBEGF, QKI, FSD1, ABCA4, SERPINA10, ATP2A2, GAST, THBS1, LEP, PEBP4, CD209, IL6R, NNAT, BLVRA, CAP2, ERBB4, APP, FYN, TREML3P, LMX1B,
NUP98, ADA, CYP2C9, IL23A, CERT1, EPM2A, MACROD1, FABP5, TSN, CD274, OCIAD1, WHRN, ENTPD1, SIGLEC9, MMP12, PRKAG2, CXCL11, CRB1, HRH2, UTS2, IL13, F10, MIR181C, GATA1, HLA-DMB,
GCNT2, PTTG1, PER3, VEGFC, SMN2, CDKN1A, CYP2A6, CD3G, VEGFD, VCAN, CHIA, TBX1, ITGB3, CD83, ESRRB, TNFRSF19, ALPL, GBA1, CHRM3, ATG9A, NOTCH4, DLC1, VDR, CDKN2C, APOD,
CD300LD, STAT1, HABP4, HOXB2, WNT7A, SELENOK, MTDH, DRD1, HEXD, CD247, KCNQ1OT1, CEP290, FSHR, OBSL1, GCGR, CRYBA1, NHLRC1, PPM1A, GJA4, TERF1, HOXB7, PRAME, NPC1, SLC5A7, ITGB1,
SEZ6, AIFM1, CARTPT, USP26, GABRB3, MALT1, MIR31, PDE6C, AKT2, CR2, ADAMTS1, HNF4A, PLA2G6, TLR7, BAG3, YAP1, POLG, DEFB1, SLC30A8, BRAF, LINGO1, HNF1B, STK33, MCM2, TBX21,
ATOH1, ADH5, COL1A1, LRP12, IFNL3, HPCA, MBD2, EIF4ENIF1, CD226, KISS1, CD19, RECQL4, SCN9A, PAPPA, PNPLA2, BMI1, MCFD2, RTN4R, DUSP1, ARX, TMPRSS2, INS, ABCB4, SLPI, MCTS1,
DAO, HIP1R, TLR1, PTPN11, EPOR, TMEM114, SRD5A2, QRFP, PECAM1, KLRD1, MIR145, CALM1, MIR143, HTRA1, ERBB3, ALK, GDAP1, COL11A1, PYGM, MRS2, CNTROB, CD59, H19, DRD4, BCL6,
HSPA4, DYRK1A, TPMT, APBA1, HLA-G, ACE2, SLC12A1, CCR6, PTX3, MT-ATP6, SLC6A17, CEACAM5, HNRNPD, GSTT1, DSTN, NAT2, MCTP2, FUT2, ENPP1, EPPIN, RDH12, BRCA1, EIF4A1, VCAM1, ADORA2A,
KIAA0513, DVL1, ICAM1, BDKRB2, TGFB2, SLC2A3, MEFV, ZEB2, NEDD4L, PLEKHG2, NR3C2, ZFP36, GFRA1, GIGYF2, CALCA, NEDD9, SAR1B, TRA, MC4R, ENPP2, ACOT8, MATR3, ANTXR1, UQCC1, PON2,
RIGI, CES2, CD40, RPRD1A, MAP1LC3B, UTP25, BDNF, ADRB2, BPIFA1, RNF213, CXCL9, MGMT, ITLN1, MUC5AC, TLE5, GKN1, CCKAR, SMURF1, RYR1, AMH, IFNL2, ACTN3, MIR126, GPC3, MT-ATP8,
PTPN1, NR3C1, EPHX1, LAMP2, CFB, DIABLO, SOD2, ASL, FXN, LGI2, CD109, MYBPC1, ADGRE4P, LAMA3, SUMO2, WFDC2, SCGB3A2, TGFA, RAD51, RHOC, ST2, CCK, HSPBP1, LTC4S, MT-ND1,
DEFA3, TRPC1, GTF2A1L, TEK, TLR2, AKR1B1, ALDH2, CACYBP, PCNA, TRPV1, NCAM1, ITGA3, NF1, CD5, MFSD2B, TRIM6-TRIM34, ACSM3, CAV1, CCR5, BRD7, ALDH3A1, FKBP5, MTHFR, CDKN1B, MANBA,
NANOG, EDNRB, IL17F, DPYD, BMP1, TGFBI, DEK, MET, SCN5A, CASP9, DBF4B, RNLS, CNR1, CDC20, XRCC5, CXCR2, HSD11B1, TOMM40, SERPINE1, MFGE8, ANPEP, MAG, GJB1, CHCHD10, GPR65,
CDKN2B, LAPTM4B, SIRT1, ACTBL2, ATP5F1A, PTGER4, SLC12A6, PRKCD, MYO18A, PON1, TFAP2A, SCARB1, S100B, HLA-B, TG, IL37, GSTM1, MTA1, SLC1A3, NBN, MEN1, CDX2, AGER, PGF, ADAMTS9,
TSPY1, HOXA7, ATXN3, IHH, APLN, NR5A2, BAZ1B, TSPO, NR1I3, SERPINF1, MOB2, APOH, NPRL2, PIDD1, MUC6, DUSP3, PGR, FKRP, CHMP5, ANXA4, NELFB, H4C16, MYH9, MST1R, FPR1,
ETV1, EIF2A, SRC, SMAD3, CCN1, HNRNPL, LIF, SLC25A12, CCR7, BGN, WRN, NHERF1, EIF2S1, MUC1, PHETA1, RBM5, CCNA2, CCR3, STAT6, FABP4, MCRS1, MIR204, WSB1, NMU, PRF1,
NCSTN, WWOX, ABCA7, MLXIPL, MAPK8, CPB2, MAPK14, LRRK2, MAP3K4, MBP, ADORA2B, TMEM260, STAT5B, APOC3, DYT7, TSC22D3, CCL5, FGF21, DNAJB6, DISC1, PLEKHA7, KLRC2, OCRL, SNAI1, TACR1,
DAZL, IGFBP3, KRT20, EPHA7, IL18, GPR37, ATP1A2, FN3KRP, ITGAV, LINCMD1, CD55, EPGN, PIP4K2A, GAD1, CBLIF, CDH2, FPR2, REG1A, COPA, LBP, SSBP2, CEACAM1, COL4A6, RETN, KRAS,
PLA2G2A, CST3, TCF7L2, CCL18, AXIN2, CAMSAP1, DDX3Y, CDR2, ARID1A, KCNQ4, DSG3, FIZ1, ATR, GABRB2, CHI3L1, FXYD3, IL15, CETN2, PSEN1, MYOM2, DAZ1, APOA2, CCNE1, MIR187, HOXC8,
MUC4, EPO, APOE, F2, F8, ASS1, LDLR, CCL3L3, ABCC11, AHR, OXT, G6PC2, TRIM32, SLC16A2, LRRTM1, ITPR3, KMO, TAF1B, PRTN3, MYOM1, EIF2AK2, PTPN6, FTO, ADIPOR1, HDAC9,
BCL2L11, MCM6, CRYAB, CCAR2, DNMT3B, TRPM5, RHD, SASH1, IRAK4, GFAP, NRAS, ERAP1, ZFHX3, TP53COR1, MIR203A, VAV1, TFE3, TLL1, ARG1, BRMS1, ZNF217, AIMP1, APCS, SREBF2, DES,
MACC1, ATXN1, PAX2, COL2A1, TRAF6, FN1, EIF4EBP1, NME1, ACAN, S100A9, GATA3, EPHB2, AQP5, CYP11A1, GPX4, ALCAM, PIBF1, BAALC, CHIT1, PDE6B, MIR223, UNG, CA12, LCN2, DICER1,
SPINK5, HERC5, CAPN1, ZAR1, HTR2A, MAP3K7, MIR106B, ELF1, CLDN7, SMARCB1, SOD1, SLC6A2, GP6, PGC, AKAP12, XRCC3, GDNF, ID3, SUFU, MANEA, AQP4, IGBP1, MMP14, SOX5, HRH1,
MRO, STS, APOC1, TSPYL2, DDAH1, INSR, NALCN, PIAS3, MTRR, MNDA, TPM2, GGT1, LETMD1, DDX39B, ST3GAL5, DRD2, PHETA2, KCNA2, EYA1, MSX1, MGST1, CLDN11, NOTCH2, DUOXA2, TRPM7,
MMP1, CYP2C19, HCG22, SYNPR, TNKS, PROC, MIR181A1HG, INSIG2, SCTR, PIN1, GAB1, MAPK3, CBX1, NLRP2, CXCL10, JMY, GOLPH3, KIAA0319, CD8A, MIR9-2, PPARG, FNDC4, KLF1, CDH13, MIR34A,
MMP11, UPF2, PRKG1, WNT5B, C19orf48P, PIP, PYY, LEPQTL1, RXFP1, CHRNA5, TREX1, TFPI, OLA1, LIMS1, ENO1, DNMT3L, ABCG2, NUDT15, SGMS1, ATL2, ACAD9, KHDC3L, PRKCE, HINT1, PRKAR1A,
UBE2L3, CD3D, TMEM47, PTGS1, COX10, CENPH, LTF, GJA5, TBXT, PPP1R1B, ADH4, TRG, CCR2, IL23R, GAS1, ARF6, EZR, CAMP, RUNX2, MYO7B, KLK12, NR1H2, KDR, SERPINI1, CMTM7,
MMP9, RASSF1, FABP1, DPYSL5, SULT1E1, RANBP9, VEGFA, F9, APOA1, HLA-DPA1, STXBP1, EGF, CCND3, OGT, CDK9, GRM3, NLRP3, TYRO3, SNCG, MBD3, SDHD, PPP3CC, FAS, SLC9A9, PTPN13,
WNK2, CHEK2, UBE3A, FAAH, ADM, PDGFRA, PIM1, EXO1, RHOA, SMAD7, UBQLN1, CREB3L2, GABRE, C1QBP, CREB3L1, OGA, NTN1, OPN3, MCHR1, GEMIN4, DLG1, ARMS2, SOX11, NPR1, TMPRSS6,
MIXL1, BCL10, CDSN, ELMO1, AVEN, PIK3CG, CGA, CD4, CEBPA, CD8B, HSP90AB2P, RXFP2, KITLG, MTOR, NODAL, MUC2, SEMA6B, LGALS1, SERPINB5, MMP2, PEG3, DHDH, TPP1, ANO6, RELN,
NR4A2, FDX1, FOXO6, STXBP5, ITIH4, ANGPT2, NPSR1, AIS3, CRISPLD2, PADI4, ADAMTS5, XIAP, FAP, SLC26A4, SCN10A, BMP7, GDF9, ABCB1, PAX9, PDGFRB, HMGB1, CXCR3, RPS6KB1, SAG, FXYD6,
SHOC2, FBXO10, AHRR, HLA-A, TNRC6A, GEN1, SLC6A3, COL6A1, SLC22A2, SOX10, SLEB3, CXCL16, APEX1, ITGA5, EMP3, GIMAP1, IL31RA, BTBD10, TYMP, TACSTD2, IFI27, DCDC2, LRP2, LPAR3, C1GALT1C1,
FER1L4, NKRF, PRKAA2, SOST, BMP4, S1PR1, VIP, COL13A1, FHL1, CASK, KCNK3, ERG, ADAMTS13, COL4A4, TMEM237, MIR34C, SLC11A1, SCN1A, LIN28B, MIR20A, F11, REST, LGALS13, SAA1, NET1,
SERPING1, WNT1, MAPK10, B2M, ERP29, TNNI1, DRD5, SCNN1A, GNAT3, CGGBP1, WT1, HAVCR1, MAP2K4, MUC5B, ATL3, CPAP, SLC2A5, SNCB, CDH1, MIR137, TMSB4X, SP1, NFIA, ADAMTS8, ELAVL1,
CXCL8, DPP4, HNRNPUL1, KEL, CLDN10, GALP, PI3, KCNMB1, REG3A, TRIM31, HSPB2, NFE2L2, SEPTIN9, TJP1, BACE1, F12, TULP1, CCL3L1, CD3E, ACTA2, PDCD6IP, RANBP2, UBQLN2, CACNA1H, MIF,
CRNKL1, MMP21, UNKL, NOX1, TNFRSF10A, EFNA4, ADIPOR2, TLE4, KLRK1, CCNB1, IFNE, RBCK1, NELFE, CADM1, PRKCZ, RIC3, FSCN1, SLC4A2, MAP1LC3A, SLC16A1, ITPKC, TXNDC16, RPS6KB2, F3, SMAD4,
TLR8, LGI1, B3GAT1, CD96, HNRNPU, NGFR, SCYL1, IL1RN, CDK1, ADD3, PPARD, PDE6A, CHRNB4, GRB2, ST3GAL2, ACVRL1, CA2, FST, MADD, SELENOP, ATXN2, THAP1, FILIP1L, IL4R, PLAT,
FDFT1, NADSYN1, CDKN1C, ANXA1, GHRL, BTN2A1, PLA2G15, GPRASP1, GPLD1, REG1B, HDAC1, RASA1, DAB2, DKK1, CCNG2, MICB, TNFSF4, GAD2, TP53BP2, EEF1B2, KCNQ2, SIRT3, H3C15, PTPRZ1, HDAC6,
USF1, JPH3, DCX, RHO, IL33, IGF1, CRH, TOR2A, DDX39A, MIR26A1, NEK8, SPPL3, LRP5, ADRB1, PLXNB1, ITGA4, PPM1B, PPP3CA, MT-TI, TNFRSF13C, SLC28A1, MSN, ENAM, CITED2, TNFRSF4,
PLA2G4A, HSF1, RCVRN, CCL7, IGFALS, JUP, ID2, MIR522, GARIN1B, TP73, IKZF1, PIKFYVE, CASR, PRG1, HELLS, SND1, JAK3, TPI1, KRT4, BTBD8, KMT2A, EEF1A2, PTGS2, SLC29A1, ANO5,
DTX1, SOCS3, GATA2, HP, KLF10, CNTNAP2, LIPG, BLM, E2F4, TAC3, TNFRSF8, FGB, SPOCK1, PSENEN, FCGR3B, ADIPOQ, SOCS1, MECP2, RPSA, ARL4C, PTMA, NDUFB6, ERLIN2, SFTPD, NCALD,
G6PD, FRAS1, TNC, CFHR3, MMP13, RLN1, NPY1R, IMMT, ENG, GLI1, LDHA, GH1, WNT2B, DCK, NPPC, SPINK6, SPARC, GAL, CLOCK, IL1B, GABRG2, C19orf33, GJC2, HOXB4, DDIT4,
EDNRA, PRDX6, KREMEN1, MOV10, CXCR4, BSG, HDAC2, PTAFR, AZGP1, NKX3-1, NR2F1, BAIAP2, CDK5, EPX, C9orf72, VGLL3, CD34, PRKN, ADCYAP1R1, MARCKS, NFKB1, FBXO5, ADH1C, KIT, TRIM33,
SOX2, GLS, P2RY12, MIR29A, CHEK1, ZBTB16, LAMP3, SLC1A2, ATF3, SLC5A5, HTT, GDF15, DEL10Q26, MIR423, BCL2L10, CX3CL1, GFI1B, CYP24A1, FCGR2B, CSF1, CLDN2, BRCA2, TFRC, RAD51D, ERCC2,
AQP9, CARD11, S100P, ULK1, LIPC, TAS2R43, EPHB4, EGLN2, MIR155, IGF2BP3, LAMTOR5, TPM1, APOBEC2, JSRP1, ESRG, ACTR3, LACRT, ASPNAT, TRPA1, CTNND1, FERMT2, NSDHL, TOP2A, CD47, DEL15Q11.2,
NQO1, MKI67, QPCT, KCNK2, CXCL5, CCL4, MYL2, CD177, MYC, AURKB, ITGA2, CLCN2, PRKCI, HTATIP2, MIR122, TRPM6, CD36, SOX9, MMP8, RXRA, STMN2, BCORL1, HNMT, PML, PTEN,
PTPN22, SAP30BP, PLCG1, FLT1, PREP, HLA-DRB2, NUDT9, TFAP2C, CR1, CLDN1, APOA5, AP5M1, TBC1D3, SERPINA6, NAIP, CPA4, CRTAC1, CNTN1, NHEJ1, EPB41, MYBL2, GDI1, EEF1A1, DMD, COMP,
GSTM2, CDKAL1, CAV2, CRIPTO, DSC3, HSD17B10, SORT1, TAF1, EGFR, PAWR, APOM, CSF3, FMO1, CXCL6, AGTR1, FOLR1, PPP3CB, NPY, TRIM21, GRK2, ITGA1, JAK2, C2, PCOLCE, NOTCH1,
OSCP1, GNB1, IFNGR1, SLC6A15, F2R, MEST, CYTH2, PLAG1, TMEM18, HNRNPM, STAT2, THPO, NDE1, CX3CR1, PROKR2, RB1, ACSL1, SGK1, MMP3, NOS3, CYP2D6, CD68, CCNG1, PROZ, HSD3B1,
SACK1H, HSPA1A, ITGAM, ZFPM1, TNFRSF10D, CDHR1, TNFRSF6B, RORC, ERCC5, ARNT, NLRP1, CACNA1A, AGT, ATXN10, FHIT, MAOA, PRSS1, EGFL8, ADAM17, ATOX1, DCN, PLK1, SQLE, PROS1, JMJD6,
NFKB2, ACKR3, RRP9, MS4A1, TLR6, GUSB, BPIFA2, CCL26, ARL4A, RRH, DDX17, ACACB, TBC1D3F, CACNB2, GPR119, JUN, BOLL, ETNK1, PIK3CA, NSG1, CBL, EPCAM, PHOX2B, DPYSL4, PDE5A,
NR2E1, CHGA, ST6GAL1, ELN, ZMYND10, CYP1B1, ANGPTL8, MTTP, CLDN4, CFTR, BCL7A, XPO1, OGG1, NEU3, FCGR2A, ADHFE1, ANXA5, TLL2, CDC42SE1, CCND1, EP300, SPINK7, LCE3D, RS1, RLN3,
CAMK2A, TNFAIP3, IL7R, OXTR, TNFSF13B, LGALS8, FKBP1B, KDM5A, RUNX1, PRSS53, CEBPB, MIR21, TMEM8B, CLDN6, NKX2-5, IDH1, CTSS, A2M, IRS1, OIT3, SLC22A12, MTVR2, OLR1, GHSR, ENPP7,
GFRA3, LAMC2, FAM89B, H2AZ1, KLK3, BMAL2, NDRG2, ITPKA, CNTN2, ELANE, EXTL3, NONO, CACNA1C, GZMB, ADCY3, APC, RGS2, MYO5A, S100A1, BIRC7, APLNR, KDM4A, KRT1, GRIN2B, TNFSF11,
KLRC1, PDPN, SMAD6, TMC1, PPP1R14A, IGF1R, POT1, ABCC13, MT-CYB, SPAST, NR2E3, SPTAN1, TFF3, FKBP1A, NRGN, CFLAR, CHRNA4, PDCD4, ABCB11, CDK4, HSPA6, EED, EPAS1, TGFB3, SSTR3,
MC1R, AKAP1, CYGB, ANOS1, ZNF510, CCN2, KIAA1191, PLIN4, UTS2R, SLC6A4, CSNK2B, TP63, MYCL, HSD17B1, KRT18, TGFBR1, ALOX5AP, PTN, HLA-DQA1, RPE65, UNC5B, SMC1A, ARSA, RUNX3, PPARGC1A,
RHCG, MUC16, PROCR, PSIP1, RORB, NCS1, PNLIPRP2, PRKACA, DHFR, HSD17B12, PWAR4, MSI1, MAPK9, ILK, FABP2, CCN5, HRAS, PPIA, HOXA9, BIN2, CNTF, S100A2, RBM38, HOXD13, SGCE,
FLT3, CD80, STARD5, SST, CXCL1, ADAM22, SORL1, IL1R1, ZIC2, ENPEP, TXNIP, PRND, ATG7, URGCP, STAT5A, INHBA, SMYD3, ITGA6, NME2, SPINK1, SKP2, DAPK1, ATM, DLG2, ACR,
CD40LG, ITPA, SLCO1B1, PRDX4, CHKA, ATP7B, EFNB1, MME, KCNJ11, GPX3, MTA2, APAF1, RET, ANGPTL2, PTHLH, AGRP, VWF, SCT, F5, SPP1, SELL, PTGES, LITAF, CYP11B2, ADCYAP1,
NOTCH3, PDE4D, LOC344967, SSTR1, COMT, PSCA, HOXC13, CTLA4, CYP3A4, IL16, CXCL12, ABCA1, SHARPIN, TFAM, ABCB6, SFRP2, ADAM33, CBS, CDX1, SMOC1, STK4, MIR124-1, PRDM2, BIRC5, CDKL5,
CIP2A, LTBP2, TRPM1, U2AF2, PLAUR, FCN1, NOD2, ADRA2B, PSMC3, FLCN, CIB1, GABRQ, ARL6, MSTN, RBP4, IFNGR2, KCNE4, SALL2, KLHL6, LGALS3, OPRM1, BCOR, NAT1, MECOM, AS3MT,
MAP2K5, EZH2, RLN2, TGM1, IL6, ZEB1, MFN2, SLC2A1, GYPA, BCR, UMOD, TLR4, SCD, GLS2, PRODH, SMURF2, PKLR, LPA, RHOD, GRIN1, INHBB, CYP2J2, FCER1G, CGB5, HLA-DRB1,
F7, PEPD, AIS2, MIR34B, LPIN1, FGF19, G3BP1, SULT4A1, TTLL12, TSHR, VKORC1, MIR24-1, PTH, CXCL2, PDYN, GATA6, TIMP4, MIR181A1, IRF1, SPRY2, MTR, CAPN11, POLB, SEMA4D, ADM2,
CYBRD1, CHDH, GIPR, PHB1, SACS, MYD88, TPH2, ADAMTSL3, IL10, SERPINE2, TMEM235, NELFCD, MT3, NDRG1, CLNS1A, SLC40A1, DPYSL3, MIR9-1, L3MBTL1, TXNDC5, EIF4G2, AGO2, RND3, LGALS9, CLU,
MCL1, MYO5B, TNFRSF1A, RARRES2, TTR, HBA1, RHOBTB2, SETBP1, FLT4, TNIP2, NRP2, APOL1, SNCA, BHLHE41, E2F1, DCBLD2, PMAIP1, HSD11B2, CYP1A1, ADRA1A, TF, ORM1, MIR1258, PLTP, FBN1,
PCSK2, HDC, CD44, LDB3, CLN3, IRF8, PROK1, ARL4D, MT-ND4, UCHL1, PTK2, GNAS, NR2F6, CD1E, RUSF1, S100A8, TCF4, TNNT1, SDC1, KCNA3, SLC1A1, ARRB2, GJB2, PRDX1, ESR1,
NEU1, RAC1, MSH6, CREB1, TACR3, HTR1A, STMN3, MYG1, SFRP1, UTS2B, ADAM12, UNC93B1, PCSK9, CREBBP, CIDEA, POU5F1, KCNJ10, TH, CHRNA9, BCL2L12, BCL2L13, UCP2, VHL, CTSL, PFKFB3,
RARA, P2RX7, UGT1A9, AKT1, ANG, KDM4D, DBH, NFATC2, CHST6, DEUP1, AGTR2, CETP, HTR3A, ANKFY1, TRMU, NRL, CLCN5, FMR1, TCOF1, PLG, BMP2, CYP19A1, MAP2, IER3, LMAN1,
TNFSF14, TGFBR3, SH3BP2, NRG1, MPO, ALDOB, RAPGEF3, THY1, PCDHGA11, MYB, IL4, SMN1, PPP2R2A, GSTM3, TLR9, ZFYVE26, FOXP3, CLC, PSMD9, CLDN9, ERCC1, UCP3, POLR2A, NELL1, FILIP1,
S100A12, TPSAB1, PADI2, GC, SCN1B, HTR2C, PAX3, PARK7, CD163, ACE, PHACTR1, FBXW7, SLC12A3, SFTPB, C3, ISCU, NEK2, CCL20, IL20, ICAM2, MPZ, ACHE, TNFRSF10C, IFIH1, KCNA1,
CHRM1, TRIM6, PRDX3, SLC2A4, CD276, TNKS2, ASPA, ITGB4, DNASE1, MSR1, LCP2, MIR132, SULT2A1, THBD, NLK, XPA, TAS2R38, AR, HNRNPH1, TNFSF12, TYMS, IDO1, CTTN, HSPB1, HAP1,
STAR, TOR1A, KIF5B, ATXN7, CYP27B1, IL2, BAG2, TREM2, PRM2, TARDBP, ERCC6, CCNA1, PLEKHG4, SMAD1, DLK1, TNFSF10, NFKBIA, PDE4A
